Cancer cell, Nose, Nasopharyngeal Cancer
Homo sapiens, CellMarker 2.0

Cell Ontology: CL:0001064
Papers: Gemcitabine and APG-1252, a novel small molecule inhibitor of BCL-2/BCL-XL, display a synergistic antitumor effect in nasopharyngeal carcinoma through the JAK-2/STAT3/MCL-1 signaling pathway. Cell death & disease 2021 (PMID 34354046) | Live imaging reveals the cellular events downstream of SARM1 activation. eLife 2021 (PMID 34779400)
Tissue: Nose
Condition: Nasopharyngeal Cancer

Marker genes (7):
- APG-1252-M1: experiment (PMID 34354046)
- BCL2 (BCL2 apoptosis regulator): experiment (PMID 34354046)
- BCL2L1 (BCL2 like 1): experiment (PMID 34354046)
- JAK-2: experiment (PMID 34354046)
- MCL1 (MCL1 apoptosis regulator, BCL2 family member): experiment (PMID 34354046)
- SARM1 (sterile alpha and TIR motif containing 1): experiment (PMID 34779400)
- STAT3 (signal transducer and activator of transcription 3): experiment (PMID 34354046)
